# GOCC_AXONEMAL_CENTRAL_APPARATUS

Organism: Homo sapiens
Source: MSigDB 2026.2.Hs, GO cellular component

axonemal central apparatus

Members (7):
SPAG16 CCDC13 SPAG17 CFAP65 HYDIN MYCBPAP SPEF1

Exact source: GO:1990716
